# NR2F1 (nuclear receptor subfamily 2 group F member 1)

Organism: Homo sapiens
Source: TFLink, small-scale evidence

Targets (11):
- APOA2 (apolipoprotein A2): chromatin immunoprecipitation assay, inferred by curator [GTRD, TRRD_via_DoRothEA, TRRUST]; PMID 29087512, 1639815, 27924024, 11752324
- APOB (apolipoprotein B): chromatin immunoprecipitation assay, inferred by curator [GTRD, TRRUST]; PMID 29087512, 1639815, 27924024
- APOC3 (apolipoprotein C3): chromatin immunoprecipitation assay, electrophoretic mobility shift assay, inferred by curator [GTRD, HTRI, ReMap, TRRD_via_DoRothEA, TRRUST]; PMID 29126285, 11752324, 1639815, 7640286, 27924024, 29087512 and 1 more
- CYP17A1 (cytochrome P450 family 17 subfamily A member 1): chromatin immunoprecipitation assay, inferred by curator [GTRD, TRRUST]; PMID 29087512, 11592817, 27924024
- CYP19A1 (cytochrome P450 family 19 subfamily A member 1): chromatin immunoprecipitation assay, inferred by curator [GTRD, TRRD_via_DoRothEA, TRRUST]; PMID 29087512, 11973645, 27924024, 11752324
- DR1 (down-regulator of transcription 1): chromatin immunoprecipitation assay, inferred by curator [ReMap, TRRUST]; PMID 29087512, 29126285, 22357705
- EPO (erythropoietin): chromatin immunoprecipitation assay, electrophoretic mobility shift assay, inferred by curator [GTRD, HTRI, ReMap, TRRD_via_DoRothEA]; PMID 29126285, 11752324, 27924024, 7891708, 22900683
- LHCGR (luteinizing hormone/choriogonadotropin receptor): inferred by curator [TRRD_via_DoRothEA, TRRUST]; PMID 29087512, 11682620, 11752324
- MTTP (microsomal triglyceride transfer protein): chromatin immunoprecipitation assay, inferred by curator [GTRD, ReMap, TRRUST]; PMID 29087512, 29126285, 27924024, 22357705
- SERPINC1 (serpin family C member 1): chromatin immunoprecipitation assay, inferred by curator [GTRD, ReMap, TRRUST]; PMID 29087512, 29126285, 27924024, 8910619
- TF (transferrin): chromatin immunoprecipitation assay, inferred by curator [GTRD, ReMap, TFactS_via_DoRothea]; PMID 8706718, 29126285, 22761861, 27924024, 7610049
